Organism: Xenopus tropicalis
Source: Gene Ontology annotations
Aspect: biological process
Evidence codes: IBA biological aspect of ancestor; IEA electronic annotation

Genes annotated directly (5):
- LOC100498399 (catechol O-methyltransferase A): involved in, IBA
- comt.2 (catechol-O-methyltransferase gene 2): acts upstream of or within, IEA | involved in, IBA
- comt (catechol-O-methyltransferase): acts upstream of or within, IEA | involved in, IBA
- LOC100135405 (uncharacterized LOC100135405): acts upstream of or within, IEA | involved in, IBA
- tomt (transmembrane O-methyltransferase homolog): involved in, IBA

Further genes annotated to more specific terms (1):
dbh

GO term: catecholamine catabolic process
The chemical reactions and pathways resulting in the breakdown of any of a group of physiologically important biogenic amines that possess a catechol (3,4-dihydroxyphenyl) nucleus and are derivatives of 3,4-dihydroxyphenylethylamine.
Identifier: GO:0042424
Synonyms: catecholamine breakdown; catecholamine catabolism; catecholamine degradation
Parent terms: is a catecholamine metabolic process; is a catechol-containing compound catabolic process; is a biogenic amine catabolic process
Child terms with annotated genes: dopamine catabolic process (1)
